microRNA set: FAM213B
Species: Homo sapiens
Database: miEAA, miRTarBase mature

microRNAs (14):
- hsa-miR-1180-5p
- hsa-miR-128-3p
- hsa-miR-133a-3p
- hsa-miR-140-3p
- hsa-miR-203b-5p
- hsa-miR-216a-3p
- hsa-miR-3681-3p
- hsa-miR-3914
- hsa-miR-4281
- hsa-miR-6718-5p
- hsa-miR-6746-5p
- hsa-miR-7114-3p
- hsa-miR-760
- hsa-miR-873-5p
